Organism: Homo sapiens
Source: Harmonizome dataset HMDB Metabolites of Enzymes
Set type: metabolite
Association: protein-metabolite associations by manual literature curation
Measurement: association by literature curation

Genes (34):
- LIPA (lipase A, lysosomal acid type)
- LIPE (lipase E, hormone sensitive type)
- CPT1B (carnitine palmitoyltransferase 1B)
- CD36 (CD36 molecule (CD36 blood group))
- LIPF (lipase F, gastric type)
- MTTP (microsomal triglyceride transfer protein)
- PNLIPRP1 (pancreatic lipase related protein 1)
- PNLIPRP2 (pancreatic lipase related protein 2 (gene/pseudogene))
- MOGAT3 (monoacylglycerol O-acyltransferase 3)
- APOB (apolipoprotein B)
- PNLIP (pancreatic lipase)
- CPT2 (carnitine palmitoyltransferase 2)
- P4HB (prolyl 4-hydroxylase subunit beta)
- CEL (carboxyl ester lipase)
- CES1 (carboxylesterase 1)
- LIPG (lipase G, endothelial type)
- LPL (lipoprotein lipase)
- APOA4 (apolipoprotein A4)
- PNPLA3 (patatin like domain 3, 1-acylglycerol-3-phosphate O-acyltransferase)
- LIPC (lipase C, hepatic type)
- APOA5 (apolipoprotein A5)
- APOE (apolipoprotein E)
- MGLL (monoglyceride lipase)
- CETP (cholesteryl ester transfer protein)
- CPT1A (carnitine palmitoyltransferase 1A)
- PLB1 (phospholipase B1)
- APOA1 (apolipoprotein A1)
- MOGAT2 (monoacylglycerol O-acyltransferase 2)
- APOC3 (apolipoprotein C3)
- PNPLA4 (patatin like domain 4, phospholipase and triacylglycerol lipase)
- SLC27A1 (solute carrier family 27 member 1)
- DGAT2 (diacylglycerol O-acyltransferase 2)
- MOGAT1 (monoacylglycerol O-acyltransferase 1)
- DGAT1 (diacylglycerol O-acyltransferase 1)

Gene list: TG(18:1(11Z)/20:3(5Z,8Z,11Z)/18:3(6Z,9Z,12Z))
Link: http://www.hmdb.ca/metabolites/HMDB49331
